Organism: Drosophila melanogaster
Source: Alliance of Genome Resources curated wild-type expression

Genes expressed here (5):
- Cph (Chronophage): (embryonic stage, in situ reporter) PMID:36069896
- eve (even skipped): (embryonic stage 16, immunohistochemistry) PMID:22219354
- grn (grain): (embryonic stage 13, in situ reporter) PMID:16540509; (embryonic stage 14, in situ reporter) PMID:16540509; 1 more
- hb (hunchback): (embryonic stage 16, immunohistochemistry) PMID:22219354
- tj (traffic jam): (embryonic stage 17(ii), in situ reporter) PMID:31641138; (second instar larval stage, in situ reporter) PMID:31641138; 11 more

Structure: larval DO2 motor neuron
Larval motor neuron that innervates dorsal oblique muscle 2 (muscle 10) via type Ib boutons (Landgraf et al., 1997; Hoang and Chiba, 2001; Meng et al., 2019). It is the second-born U neuron, developing from the second ganglion mother cell that differentiates from neuroblast NB7-1 (Cleary and Doe, 2006; Meng et al., 2019; Seroka et al., 2020). It has a bipolar morphology and a contralateral dendritic arbor (Seroka and Doe, 2019; Meng et al., 2019). It fasciculates with the intersegmental nerve and its soma is in the segment anterior to the muscle it innervates (Landgraf et al., 1997; Zarin and Labrador, 2019).
Identifier: FBbt:00110228
Synonyms: MN-DO2 neuron; MN10-Ib; U2 motor neuron; U2 neuron
Parent terms: is a U neuron; is a type Ib motor neuron; is a larval internal muscle motor neuron
Child terms with annotated genes: larval A1-7-innervating DO2 motor neuron (1)
